Disease: Drug toxicity
Species: Homo sapiens
Database: DisGeNET, all sources
UMLS: C0013221
Class: Injury or Poisoning

Score 0.3 or more (84):
- ABCB1 (ATP binding cassette subfamily B member 1)
- NAT1 (N-acetyltransferase 1)
- NAT2 (N-acetyltransferase 2)
- ACHE (acetylcholinesterase (Yt blood group))
- ADORA1 (adenosine A1 receptor)
- ADORA2A (adenosine A2a receptor)
- AFM (afamin)
- AHSG (alpha 2-HS glycoprotein)
- ALB (albumin)
- AMBP (alpha-1-microglobulin/bikunin precursor)
- ATIC (5-aminoimidazole-4-carboxamide ribonucleotide formyltransferase/IMP cyclohydrolase)
- B2M (beta-2-microglobulin)
- BCHE (butyrylcholinesterase)
- C3 (complement C3)
- CLU (clusterin)
- ABCC2 (ATP binding cassette subfamily C member 2)
- CP (ceruloplasmin)
- CSF2 (colony stimulating factor 2)
- CSF3 (colony stimulating factor 3)
- CST3 (cystatin C)
- CYP1A2 (cytochrome P450 family 1 subfamily A member 2)
- CYP2C8 (cytochrome P450 family 2 subfamily C member 8)
- CYP2C9 (cytochrome P450 family 2 subfamily C member 9)
- CYP2D6 (cytochrome P450 family 2 subfamily D member 6 (gene/pseudogene))
- CYP2E1 (cytochrome P450 family 2 subfamily E member 1)
- DHFR (dihydrofolate reductase)
- EPHA7 (EPH receptor A7)
- EPHX2 (epoxide hydrolase 2)
- FGA (fibrinogen alpha chain)
- GC (GC vitamin D binding protein)
- NR3C1 (nuclear receptor subfamily 3 group C member 1)
- GSTA1 (glutathione S-transferase alpha 1)
- HLA-B (major histocompatibility complex, class I, B)
- HLA-C (major histocompatibility complex, class I, C)
- HMGB1 (high mobility group box 1)
- HMOX1 (heme oxygenase 1)
- HP (haptoglobin)
- HPX (hemopexin)
- HTR2B (5-hydroxytryptamine receptor 2B)
- IGF1 (insulin like growth factor 1)
- IGFBP1 (insulin like growth factor binding protein 1)
- IL3 (interleukin 3)
- LCN2 (lipocalin 2)
- KITLG (KIT ligand)
- ABCC1 (ATP binding cassette subfamily C member 1 (ABCC1 blood group))
- MTHFR (methylenetetrahydrofolate reductase)
- MTR (5-methyltetrahydrofolate-homocysteine methyltransferase)
- MTRR (5-methyltetrahydrofolate-homocysteine methyltransferase reductase)
- NFE2L2 (NFE2 like bZIP transcription factor 2)
- ORM1 (orosomucoid 1)
- SERPINA1 (serpin family A member 1)
- PLG (plasminogen)
- PPARA (peroxisome proliferator activated receptor alpha)
- PTGS2 (prostaglandin-endoperoxide synthase 2)
- REN (renin)
- SHMT1 (serine hydroxymethyltransferase 1)
- SLC19A1 (solute carrier family 19 member 1)
- SLCO2A1 (solute carrier organic anion transporter family member 2A1)
- SOD1 (superoxide dismutase 1)
- SPP1 (secreted phosphoprotein 1)
- TCN2 (transcobalamin 2)
- TF (transferrin)
- THBD (thrombomodulin)
- TLR1 (toll like receptor 1)
- TLR2 (toll like receptor 2)
- TOP1 (DNA topoisomerase I)
- TTR (transthyretin)
- TYMS (thymidylate synthetase)
- CES2 (carboxylesterase 2)
- CACNA1H (calcium voltage-gated channel subunit alpha1 H)
- ABCG2 (ATP binding cassette subfamily G member 2 (JR blood group))
- HOMER1 (homer scaffold protein 1)
- ABCC4 (ATP binding cassette subfamily C member 4 (PEL blood group))
- SLC34A2 (solute carrier family 34 member 2)
- SLCO1B1 (solute carrier organic anion transporter family member 1B1)
- PLK2 (polo like kinase 2)
- HAVCR1 (hepatitis A virus cellular receptor 1)
- UGT1A1 (UDP glucuronosyltransferase family 1 member A1)
- MOCOS (molybdenum cofactor sulfurase)
- VKORC1 (vitamin K epoxide reductase complex subunit 1)
- ARID5B (AT-rich interaction domain 5B)
- ABCC12 (ATP binding cassette subfamily C member 12)
- HSPB6 (heat shock protein family B (small) member 6)
- COMMD1 (copper metabolism domain containing 1)

Score 0.1 to 0.3 (2):
- TP53 (tumor protein p53)
- TXN (thioredoxin)
